Ovarian Cysts
Homo sapiens, Harmonizome dataset CTD Gene-Disease Associations

the appearance of fluid-filled sacs within the ovary (Mammalian Phenotype Ontology, MP_0002016)

Link: http://ctdbase.org/detail.go?type=disease&acc=MESH:D010048
Set type: disease
Association: gene-disease associations by manual literature curation
Measurement: association by literature curation

Genes (35):
- CFD (complement factor D)
- CACNB3 (calcium voltage-gated channel auxiliary subunit beta 3)
- PTGER4 (prostaglandin E receptor 4)
- MFAP2 (microfibril associated protein 2)
- GABRA1 (gamma-aminobutyric acid type A receptor subunit alpha1)
- PEX14 (peroxisomal biogenesis factor 14)
- NXPH2 (neurexophilin 2)
- CDH3 (cadherin 3)
- FGD2 (FYVE, RhoGEF and PH domain containing 2)
- AGTR2 (angiotensin II receptor type 2)
- TMEM59L (transmembrane protein 59 like)
- PRKN (parkin RBR E3 ubiquitin protein ligase)
- GKN1 (gastrokine 1)
- TIMD4 (T cell immunoglobulin and mucin domain containing 4)
- IARS2 (isoleucyl-tRNA synthetase 2, mitochondrial)
- GPR34 (G protein-coupled receptor 34)
- C1QB (complement C1q B chain)
- PTGS1 (prostaglandin-endoperoxide synthase 1)
- ANG (angiogenin)
- UOX (urate oxidase (pseudogene))
- SFRP4 (secreted frizzled related protein 4)
- NFKB1 (nuclear factor kappa B subunit 1)
- MS4A1 (membrane spanning 4-domains A1)
- TMBIM4 (transmembrane BAX inhibitor motif containing 4)
- RPL5 (ribosomal protein L5)
- NMT2 (N-myristoyltransferase 2)
- COL11A1 (collagen type XI alpha 1 chain)
- IHH (Indian hedgehog signaling molecule)
- ATP6V0D2 (ATPase H+ transporting V0 subunit d2)
- MADCAM1 (mucosal vascular addressin cell adhesion molecule 1)
- MAGOHB (mago homolog B, exon junction complex subunit)
- NR2F1 (nuclear receptor subfamily 2 group F member 1)
- AMELY (amelogenin Y-linked)
- CYP17A1 (cytochrome P450 family 17 subfamily A member 1)
- TMOD1 (tropomodulin 1)
